# acireductone dioxygenase [iron(II)-requiring] activity

Organism: Schizosaccharomyces pombe
Source: Gene Ontology annotations
Aspect: molecular function
Evidence codes: IBA biological aspect of ancestor; IEA electronic annotation

Catalysis of the reaction: 1,2-dihydroxy-5-(methylthio)pent-1-en-3-one + O2 = 4-methylthio-2-oxobutanoate + formate + H+.

Genes annotated directly (1):
- adi1 (acireductone dioxygenase family protein): enables, IEA; IBA

Identifier: GO:0010309
Synonyms: 1,2-dihydroxy-3-keto-5-methylthiopentene dioxygenase activity; acireductone dioxygenase (Fe2+-requiring) activity
Parent terms: is a oxidoreductase activity, acting on single donors with incorporation of molecular oxygen, incorporation of two atoms of oxygen
